Gene set: KMRC3 KIDNEY
Species: Homo sapiens
Database: Enrichr library Cancer Cell Line Encyclopedia
Set type: genes highly expressed in a cancer cell line relative to other lines
Resource: https://portals.broadinstitute.org/ccle/home

Genes (145):
- ACADL (acyl-CoA dehydrogenase long chain)
- ADAMTS15 (ADAM metallopeptidase with thrombospondin type 1 motif 15)
- ADAMTSL3 (ADAMTS like 3)
- ADORA1 (adenosine A1 receptor)
- ANGPTL4 (angiopoietin like 4)
- APOBEC3F (apolipoprotein B mRNA editing enzyme catalytic subunit 3F)
- ASPA (aspartoacylase)
- BATF2 (basic leucine zipper ATF-like transcription factor 2)
- BCAR1 (BCAR1 scaffold protein, Cas family member)
- BHMT (betaine--homocysteine S-methyltransferase)
- BHMT2 (betaine--homocysteine S-methyltransferase 2)
- C1QL1 (complement C1q like 1)
- C5orf46 (chromosome 5 open reading frame 46)
- CA9 (carbonic anhydrase 9)
- CCDC127 (coiled-coil domain containing 127)
- CCDC148 (coiled-coil domain containing 148)
- CCDC198 (coiled-coil domain containing 198)
- CCNYL2 (cyclin Y like 2 (pseudogene))
- CDK18 (cyclin dependent kinase 18)
- CDKL2 (cyclin dependent kinase like 2)
- CEACAM19 (CEA cell adhesion molecule 19)
- CERS5 (ceramide synthase 5)
- CHST9 (carbohydrate sulfotransferase 9)
- CIMAP3 (ciliary microtubule associated protein 3)
- COL23A1 (collagen type XXIII alpha 1 chain)
- CRISPLD2 (cysteine rich secretory protein LCCL domain containing 2)
- DEPP1 (DEPP autophagy regulator 1)
- DIP2C-AS1 (DIP2C antisense RNA 1)
- DMGDH (dimethylglycine dehydrogenase)
- DORIP1 (dopamine receptor interacting protein 1)
- DPY19L2 (dpy-19 like 2)
- EDIL3 (EGF like and discoidin domains 3)
- EDN1 (endothelin 1)
- EDN2 (endothelin 2)
- EGLN3 (egl-9 family hypoxia inducible factor 3)
- EMX2 (empty spiracles homeobox 2)
- EMX2OS (EMX2 opposite strand/antisense RNA)
- ENPEP (glutamyl aminopeptidase)
- FAM13A (family with sequence similarity 13 member A)
- FAM149A (family with sequence similarity 149 member A)
- FBXL21P (F-box and leucine rich repeat protein 21, pseudogene)
- FIBCD1 (fibrinogen C domain containing 1)
- FLJ41484
- GAL3ST1 (galactose-3-O-sulfotransferase 1)
- GIT2 (GIT ArfGAP 2)
- HELZ2 (helicase with zinc finger 2)
- HLA-G (major histocompatibility complex, class I, G)
- HNF1B (HNF1 homeobox B)
- HTRA4 (HtrA serine peptidase 4)
- IFI44L (interferon induced protein 44 like)
- IFNA16 (interferon alpha 16)
- IRF7 (interferon regulatory factor 7)
- KALRN (kalirin RhoGEF kinase)
- KCNK3 (potassium two pore domain channel subfamily K member 3)
- KCTD4 (potassium channel tetramerization domain containing 4)
- KLHDC7A (kelch domain containing 7A)
- KRTAP5-9 (keratin associated protein 5-9)
- LOC100505601
- LOC100506385
- LOC100506421
- LOC100506498
- LOC100507311
- LOC100507338
- LOC100507487
- LOC100507575
- LOC100652911
- LOC100653010
- LOC151760 (putative uncharacterized protein LOC151760)
- LOC253044
- LOC255025
- LOC284080
- LOC692247
- MAOB (monoamine oxidase B)
- MAP3K7CL (MAP3K7 C-terminal like)
- MAP7D3 (MAP7 domain containing 3)
- MIR3936HG (MIR3936 host gene)
- MMP24 (matrix metallopeptidase 24)
- MROCKI (MARCKS cis regulating lncRNA promoter of cytokines and inflammation)
- NDST1 (N-deacetylase and N-sulfotransferase 1)
- NEBL (nebulette)
- NLGN4Y (neuroligin 4 Y-linked)
- NMB (neuromedin B)
- NOG (noggin)
- NPY1R (neuropeptide Y receptor Y1)
- NR1H4 (nuclear receptor subfamily 1 group H member 4)
- NSAP11
- NTM (neurotrimin)
- ODAPH (odontogenesis associated phosphoprotein)
- OLAH (oleoyl-ACP hydrolase)
- OR5E1P (olfactory receptor family 5 subfamily E member 1 pseudogene)
- PARP10 (poly(ADP-ribose) polymerase family member 10)
- PAX2 (paired box 2)
- PCDHA6 (protocadherin alpha 6)
- PCDHB15 (protocadherin beta 15)
- PCDHB18P (protocadherin beta 18 pseudogene)
- PCDHGB7 (protocadherin gamma subfamily B, 7)
- PDE11A (phosphodiesterase 11A)
- PGRMC2 (progesterone receptor membrane component 2)
- PMCHL2 (pro-melanin concentrating hormone like 2 (pseudogene))
- POGLUT2 (protein O-glucosyltransferase 2)
- PSORS1C3 (psoriasis susceptibility 1 candidate 3)
- QRFPR (pyroglutamylated RFamide peptide receptor)
- RAB42 (RAB42, member RAS oncogene family)
- RAB9B (RAB9B, member RAS oncogene family)
- RGS22 (regulator of G protein signaling 22)
- RGS9 (regulator of G protein signaling 9)
- RIGI (RNA sensor RIG-I)
- RSAD2 (radical S-adenosyl methionine domain containing 2)
- RUSC2 (RUN and SH3 domain containing 2)
- SEMA5B (semaphorin 5B)
- SH3BP5L (SH3 binding domain protein 5 like)
- SHFL (shiftless antiviral inhibitor of ribosomal frameshifting)
- SHISA9 (shisa family member 9)
- SLC2A9 (solute carrier family 2 member 9)
- SLC6A3 (solute carrier family 6 member 3)
- SNX33 (sorting nexin 33)
- SPAG17 (sperm associated antigen 17)
- SPATA18 (spermatogenesis associated 18)
- SPINK13 (serine peptidase inhibitor Kazal type 13)
- STARD6 (StAR related lipid transfer domain containing 6)
- SULT1C4 (sulfotransferase family 1C member 4)
- SYT13 (synaptotagmin 13)
- TBC1D9B (TBC1 domain family member 9B)
- TCN2 (transcobalamin 2)
- TGFA (transforming growth factor alpha)
- TIMD4 (T cell immunoglobulin and mucin domain containing 4)
- TLR3 (toll like receptor 3)
- TM2D2 (TM2 domain containing 2)
- TMEM140 (transmembrane protein 140)
- TMEM217 (transmembrane protein 217)
- TMEM91 (transmembrane protein 91)
- TMEM92 (transmembrane protein 92)
- TNFAIP6 (TNF alpha induced protein 6)
- TNFSF12 (TNF superfamily member 12)
- TRIM55 (tripartite motif containing 55)
- TRPC4 (transient receptor potential cation channel subfamily C member 4)
- TSPAN2 (tetraspanin 2)
- TTLL6 (tubulin tyrosine ligase like 6)
- TYMP (thymidine phosphorylase)
- UBA6 (ubiquitin like modifier activating enzyme 6)
- UNC5CL (unc-5 family C-terminal like)
- UPB1 (beta-ureidopropionase 1)
- VCAM1 (vascular cell adhesion molecule 1)
- ZBBX (zinc finger B-box domain containing)
- ZFP2 (ZFP2 zinc finger protein)
